Organism: Caenorhabditis elegans
Source: WormEnrichr library RNAi Phenotypes WormBase 2018
Set type: genes associated with a phenotype

Genes (187):
acs-1 ahcy-1 algn-11 ampd-1 ant-1.1 ant-1.3 ant-1.4 apm-1 atf-6 atp-3 C16C10.8 C18A3.3 C32E12.4 C36B1.14 C37H5.5 C46G7.1 cdgs-1 ceh-43 ceh-6 crn-5 D2030.3 ddx-15 ddx-27 egl-43 eif-4A3
enpl-1 exos-4.1 exos-8 exos-9 eya-1 F09E5.11 F10E7.6 F13H8.2 F23H11.5 F26E4.4 F30A10.9 F44G4.1 F53A3.7 F53F4.11 F54D1.6 F54D5.5 F55F8.2 frh-1 gfm-1 glrx-5 gob-1 hsp-1 hsp-6 hsp-90 ifa-1
ins-17 inx-6 K04G7.1 kel-1 let-363 let-418 let-502 let-611 lin-9 lpd-2 lpd-6 mboa-6 mlt-8 mrpl-10 mrpl-35 mrpl-41 mrps-23 mrps-28 mrps-31 mtch-1 nath-10 ndab-1 ndab-2 ndus-8 nifk-1
nog-1 nol-10 nol-14 nol-16 nol-56 nol-58 nol-6 npp-16 nssp-7 nsun-1 ntl-3 odd-1 odd-2 pab-1 penr-1 pmt-2 prp-40 prx-14 prx-3 ptr-10 ptr-2 puf-12 R07E5.7 rha-2 rml-4
rpac-40 rpb-2 rpb-3 rpb-7 rpc-1 rpl-11.1 rpl-11.2 rpl-14 rpl-18 rpl-21 rpl-30 rpl-35 rpl-5 rpl-8 rpoa-1 rps-10 rps-11 rps-12 rps-13 rps-15 rps-15A rps-16 rps-17 rps-18 rps-19
rps-2 rps-20 rps-21 rps-23 rps-24 rps-26 rps-27 rps-27A rps-29 rps-3 rps-3A rps-5 rps-7 rps-8 rps-9 rpsa-1 rpt-6 rrp-1 rrsr-1 rsp-2 rsr-1 rsr-2 sacm-1L sams-1 sams-5
sbp-1 sdc-2 snpc-4 soap-1 sox-2 sptl-1 sre-23 stn-1 T01C3.11 T01G5.8 T06E6.1 T07A9.14 T10B5.3 tars-1 tbx-2 tin-9.2 tnc-2 tnt-4 toe-1 unc-103 unc-70 utp-14 vtip-1 W09C5.1 wwp-1
xbp-1 Y111B2A.12 Y23H5B.5 Y37H9A.5 Y45F10D.7 Y54E10A.10 Y54E10BR.2 Y92H12BL.1 Y94H6A.5 ykt-6 ZK1127.4 ZK1127.5

Gene list: early larval arrest WBPhenotype:0000055
